Gene list: CSTF1
Species: Homo sapiens
Database: Harmonizome dataset Pathway Commons Protein-Protein Interactions
Description: cleavage stimulation factor, 3' pre-RNA, subunit 1, 50kDa. This gene encodes one of three subunits which combine to form cleavage stimulation factor (CSTF). CSTF is involved in the polyadenylation and 3'end cleavage of pre-mRNAs. Similar to mammalian G protein beta subunits, this protein contains transducin-like repeats. Several transcript variants with different 5' UTR, but encoding the same protein, have been found for this gene. [provided by RefSeq, Jul 2008] (NCBI Entrez Gene Database, 1477)
Link: http://www.ncbi.nlm.nih.gov/gene/1477
Set type: interacting protein
Association: protein-protein associations from low-throughput or high-throughput protein-protein interaction data
Measurement: association by data aggregation

Genes (647):
MED17, PABPC1, MED29, PRRC2C, UBC, SMC3, E2F1, RBM14, GRSF1, TCAF1, FANCD2, SCO2, KRT34, RPN1, RBM3, SELENBP1, RPS3A, HEATR1, SGPL1, NDUFS3, MRPS14, SLIRP, EXOSC5, RPL27A, SMARCC1,
POLR2D, HECTD1, STRAP, TIMM50, NCLN, RPL36A, PRKDC, PRKAR2A, MRPS18C, XPO1, YBX3, RPS10, EIF3G, SYNE1, QARS, PSPC1, MRPL11, RARS1, EIF3L, DPM1, TRMT6, CHERP, RFC4, SNRPD1, LAD1,
EIF3C, POLD1, C1QBP, MED13L, SPATS2L, RPS4X, RPS3, XRCC1, IARS1, VAT1, EFTUD2, RPL14, TIA1, SLC7A5, PTBP1, EIF3D, MRPS9, POLR2E, MTREX, TRAFD1, ATR, SREK1, DBR1, NAA38, LARP4,
MED12, DDX56, FXR1, USP39, SOX15, RBM17, TDRD5, LRRC15, HNRNPH3, PLK1, POLG, HNRNPH1, TFAM, EIF3A, IPO8, SRPRB, FUS, TUBB4B, RPL23A, HMGB1, RPS24, OSBPL8, SRSF4, FGFBP1, SCAMP3,
LPCAT1, IRAK2, RPS26, CCAR1, CDK19, GLUD1, ANXA2, MED20, RPL21, HMGB3, KCTD12, DHX15, RFC3, ATP5F1A, KHSRP, POLG2, FUBP1, HSPA9, NEDD4L, PRPF6, TMPO, HNRNPA0, CKB, RAB11A, CHTF18,
RPL38, CSTF3, SF3A1, CIRBP, ALDH3A2, RAB8A, MED16, MRPS18B, RPS25, SCCPDH, IPO7, CANX, RTCA, NUP210, FAM120A, EXOSC4, NOA1, SSB, STAU1, CLPX, MARS1, SRSF6, PCBP2, ARL8B, SUB1,
ITCH, ILF3, RAB5B, EIF3I, H1-2, MSH6, HNRNPA1, HACD3, IGF2BP3, ILF2, G3BP1, RPS15A, GTF2I, RPL22, ALDOA, LSM7, PPT1, DDX5, HNRNPC, FIP1L1, PUF60, CKAP4, PYCR2, CYB5R3, GEMIN5,
EIF4B, UNC45A, SPTLC1, H1-10, CSDE1, MED25, TFRC, NXF1, HNRNPLL, RNF40, FMR1, SRP68, ALYREF, CAD, MED8, KPNB1, RAB14, CPSF3, PRPF19, U2AF2, CDC42, RAB6A, RPL35, POLR2H, EIF3H,
SSBP1, MOGS, VCP, IGF2BP2, MED27, TP53, HUWE1, RPLP2, MED24, HNRNPA2B1, HNF4A, DDX1, EPHX1, SEPTIN9, RPL7A, EWSR1, EIF3E, NUSAP1, IRAK1, TRMT61A, LRRC59, MRPS34, ZCCHC8, RTN4, HAX1,
NLRX1, NUFIP2, DDB2, TMEM214, EIF3B, RARS2, DDX6, TIAL1, RFC1, DHX16, HNRNPL, DDX3X, MSH2, ATP5F1C, PATL1, FABP4, CPSF7, STT3B, ADSL, CELF2, SCAF11, HDLBP, GCN1, U2SURP, HNRNPUL2,
U2AF1, SF3B4, CPT1A, G3BP2, DAZAP1, TOLLIP, VAC14, RPS18, GDPD1, EHHADH, NAT10, PPP1CA, PGAM2, SERBP1, EMD, RECQL, RAD23B, RPS11, MED26, LSM1, MGME1, BIRC2, ARFGEF1, TOR1AIP1, PTBP3,
CRYBG1, RPL8, NOP53, SACM1L, POLR2A, MON2, TRIM28, DNAJA1, RBM4, RPA1, LRPPRC, MEPCE, POLR1A, MCM5, UBE3C, PIKFYVE, DAP3, RBM15, SRSF11, AUP1, TAF15, TRMT112, RBMX, RBM26, MED9,
MRPS23, RBM42, RPL37, KRT81, SEPTIN7, RNMT, NUDT21, PPIG, TSLIG2, LMBR1, LSM6, PLEC, HPSE, MED23, STT3A, NSDHL, HNRNPAB, RPL5, MYH2, ACLY, MAX, RPL32, HADHA, FAR1, RPL3,
MAP4, POLR2C, UPF1, CSTF2, PCNA, RPS23, ATP5PB, HNRNPF, H1-3, RBM39, ATAD3B, PTPN1, CPSF1, MCM3, RAMAC, PES1, APMAP, SF3A3, BRCA1, CLPB, RPL23, RPL26, LDHA, ATP1A1, DIABLO,
DIS3, AKAP8L, NT5DC2, ASPH, RPL17, IGF2BP1, DARS1, AIMP1, ABCB6, TMED9, PABPN1, SLC1A3, LSM3, MAGED1, DNAJA2, XRCC6, COPB2, DDX18, AIFM1, RPL19, EMG1, SRSF3, EIF3K, PLOD3, H4C6,
KRT85, DDX17, YWHAZ, RPS28, HNRNPDL, EEF1E1, RPS13, AGPS, CERS1, S100A10, B3GNT1, BMI1, LARP1, PKP3, SLC25A5, ATP5F1B, RAB4A, LMAN2, MRPS2, PEG10, ELAVL1, ACSL1, YWHAB, TRIP13, ATP1B3,
LGALS7B, POLR1C, RRP12, PPP1R10, POLR1G, DDOST, MYH4, HNRNPD, THRAP3, RPS14, MED13, PRPF31, YME1L1, MTDH, RUVBL1, HM13, FUBP3, ATXN2L, DYNC1LI2, DDX20, LSM2, DZIP3, CPSF2, EIF3F, GPAT4,
IFI16, HNRNPA3, RAB2A, SRSF5, RBM19, TOMM70, TNPO1, NRF1, YWHAG, AFG3L2, KPNA2, TUBA1C, CLCC1, RTRAF, EIF2AK2, DHRS7B, MCM4, SNRPD3, LARS1, MED4, SUMO2, CPSF6, ANKRD13A, SPTLC2, SMARCAL1,
VSIG8, RLIM, CELF1, LETM1, DYNC1LI1, CDC5L, ATP2B4, MSH3, PCBP1, PPP6C, PECR, SYNCRIP, SRP9, RTCB, NOP58, ATP5PO, HSD17B4, TM9SF4, COMT, USP15, PRPF4, MDN1, SLC25A3, LSM14A, NELFB,
RPS2, RPS29, MED15, EPRS1, PSMD11, DHX9, FASTKD2, HSPD1, POLRMT, RBM27, SRSF2, SRSF1, GNPAT, SF3B2, SUCLA2, PTCD3, DDX23, H1-5, TSLIG3B, NDUFS2, SMC1A, PTGES2, FBL, DYNC1H1, CIP2A,
ARFGEF2, SART1, HLA-C, YWHAQ, NUCLEOLIN, USP10, ACSL3, FAF2, SLC3A2, RPS12, TARDBP, SNRPA1, HSPA1B, POLR3C, ESYT1, BARD1, COPB1, RPS9, HNRNPU, RPS7, DHRS7, BCAP31, TOX4, TMEM109, CTNND1,
RDH11, SEC61A1, TMX1, SF3B1, CKAP5, COLGALT1, POLR2B, PARN, KHDRBS1, DYNC1I2, PARP1, SFPQ, ESYT2, CCNC, EIF4G1, HNRNPM, KLHDC2, TUFM, MED1, XIAP, SHMT2, PGAM5, MATR3, SRP14, SEC22B,
CNBP, DDB1, SCFD1, MPG, ZC3HAV1, KRT31, RAB7A, NONO, NOMO1, FDFT1, ATP2A2, RPL31, SF3B3, PPIH, SPAG5, RDH13, HNRNPK, NIPSNAP1, TBC1D15, COPA, PRPF3, SRP72, MTX1, C19orf53, SYMPK,
PSMC6, POLDIP3, TBCD, RPS8, COL17A1, MRPS27, MRPS35, RPL24, TUBB, ACSL4, XRN2, TTI1, TUBA1B, RPS27, XRCC5, NUP205, TRIM29, SND1, TRAP1, GOLGA2, MED14, MPO, TRIM25, PTOV1, LIG3,
DNAJB12, SNRPD2, SRSF7, EIF4H, LDHB, PRPF8, HNRNPR, XPO5, DHCR7, NUP93, RPS6, AIMP2, CLPTM1, IQGAP1, KCNAB2, YWHAE, HSD17B12, CAVIN1, LSM4, PGRMC2, WRNIP1, SNRNP200, RAB5C, EIF3M, HMGB2,
RPS17, TOM1L1, TUT1, PHGDH, DDX21, PNPLA6, KARS1, CYP51A1, RAI14, MRPS31, SNRNP70, CAPRIN1, MRPS28, TMEM161A, CALML3, CAMK2G, PGRMC1, HSPA8, GTPBP10, ATAD3A, MRPS7, KRT33B
